# HCN1

Organism: Homo sapiens
Source: Harmonizome dataset Pathway Commons Protein-Protein Interactions
Set type: interacting protein
Association: protein-protein associations from low-throughput or high-throughput protein-protein interaction data
Measurement: association by data aggregation

hyperpolarization activated cyclic nucleotide gated potassium channel 1. The membrane protein encoded by this gene is a hyperpolarization-activated cation channel that contributes to the native pacemaker currents in heart and neurons. The encoded protein can homodimerize or heterodimerize with other pore-forming subunits to form a potassium channel. This channel may act as a receptor for sour tastes. [provided by RefSeq, Oct 2011] (NCBI Entrez Gene Database, 348980)

Genes (29):
- HCN2 (hyperpolarization activated cyclic nucleotide gated potassium and sodium channel 2)
- ADCY5 (adenylate cyclase 5)
- ADCY6 (adenylate cyclase 6)
- IFT122 (intraflagellar transport 122)
- WDR35 (WD repeat domain 35)
- ADCY9 (adenylate cyclase 9)
- GPR161 (G protein-coupled receptor 161)
- ADCY10 (adenylate cyclase 10)
- GNAI2 (G protein subunit alpha i2)
- CALM1 (calmodulin 1)
- ADCY3 (adenylate cyclase 3)
- UBC (ubiquitin C)
- ADCY8 (adenylate cyclase 8)
- HCN3 (hyperpolarization activated cyclic nucleotide gated potassium channel 3)
- GNAI3 (G protein subunit alpha i3)
- GNAI1 (G protein subunit alpha i1)
- IFT140 (intraflagellar transport 140)
- ADCY1 (adenylate cyclase 1)
- TTC21B (tetratricopeptide repeat domain 21B)
- ADCY4 (adenylate cyclase 4)
- GNAL (G protein subunit alpha L)
- NEDD4L (NEDD4 like E3 ubiquitin protein ligase)
- GNAS (GNAS complex locus)
- TULP3 (TUB like protein 3)
- ADCY7 (adenylate cyclase 7)
- GNAZ (G protein subunit alpha z)
- WDR19 (WD repeat domain 19)
- ADCY2 (adenylate cyclase 2)
- HCN4 (hyperpolarization activated cyclic nucleotide gated potassium channel 4)

Link: http://www.ncbi.nlm.nih.gov/gene/348980
